Organism: Homo sapiens
Source: miEAA, miRTarBase mature

microRNAs (3):
hsa-miR-155-5p, hsa-miR-26b-5p, hsa-miR-30d-5p

microRNA set: CARS2
